# 5S class rRNA transcription by RNA polymerase III

Organism: Macaca mulatta
Source: Gene Ontology annotations
Aspect: biological process
Evidence codes: IBA biological aspect of ancestor

The synthesis of 5S ribosomal RNA (rRNA), or an equivalent rRNA, from a DNA template by RNA polymerase III (Pol III), originating at a type 1 RNA polymerase III promoter.

Genes annotated directly (3):
- GTF3C2 (general transcription factor IIIC subunit 2): involved in, IBA
- GTF3C1 (general transcription factor IIIC subunit 1): involved in, IBA
- GTF3C5 (general transcription factor IIIC subunit 5): involved in, IBA

Identifier: GO:0042791
Synonyms: 5S rRNA transcription
Parent terms: is a transcription by RNA polymerase III; is a rRNA transcription
